# GO0009986 cell surface

Organism: Homo sapiens
Source: miEAA, miRWalk GO mature

microRNAs (205):
hsa-miR-20b-5p, hsa-miR-140-3p, hsa-miR-935, hsa-miR-320b, hsa-miR-424-5p, hsa-miR-520c-3p, hsa-miR-562, hsa-miR-328-3p, hsa-miR-454-3p, hsa-miR-129-5p, hsa-miR-34b-5p, hsa-miR-199a-5p, hsa-miR-429, hsa-miR-629-3p, hsa-miR-223-3p, hsa-miR-504-5p, hsa-miR-657, hsa-miR-378a-3p, hsa-miR-26b-5p, hsa-miR-23a-3p, hsa-miR-383-5p, hsa-miR-34c-5p, hsa-miR-633, hsa-miR-199a-3p, hsa-miR-532-3p,
hsa-miR-484, hsa-miR-124-3p, hsa-miR-19a-3p, hsa-miR-423-5p, hsa-miR-140-5p, hsa-miR-16-5p, hsa-miR-96-5p, hsa-miR-133a-3p, hsa-miR-107, hsa-miR-125a-5p, hsa-miR-15a-3p, hsa-miR-421, hsa-miR-200a-3p, hsa-miR-101-3p, hsa-miR-26a-5p, hsa-miR-320a-3p, hsa-miR-34b-3p, hsa-miR-708-5p, hsa-miR-21-5p, hsa-miR-15b-5p, hsa-miR-33a-5p, hsa-miR-22-3p, hsa-miR-31-5p, hsa-miR-20a-5p, hsa-miR-221-3p,
hsa-miR-19b-1-5p, hsa-mir-31, hsa-miR-130b-5p, hsa-miR-92b-3p, hsa-miR-200c-3p, hsa-miR-106a-5p, hsa-miR-339-3p, hsa-miR-330-3p, hsa-miR-148a-3p, hsa-miR-519c-3p, hsa-miR-519d-3p, hsa-miR-214-3p, hsa-miR-296-5p, hsa-miR-30a-5p, hsa-let-7a-5p, hsa-miR-183-5p, hsa-miR-324-5p, hsa-miR-503-5p, hsa-miR-335-5p, hsa-miR-197-3p, hsa-miR-3200-3p, hsa-miR-181c-3p, hsa-miR-298, hsa-miR-92a-3p, hsa-miR-181a-5p,
hsa-miR-29c-3p, hsa-let-7b-5p, hsa-miR-204-5p, hsa-miR-132-3p, hsa-miR-877-5p, hsa-miR-373-3p, hsa-miR-145-5p, hsa-miR-1-3p, hsa-miR-147a, hsa-miR-342-5p, hsa-miR-3620-3p, hsa-miR-196a-5p, hsa-miR-146a-5p, hsa-miR-215-5p, hsa-miR-195-5p, hsa-miR-99a-5p, hsa-let-7e-5p, hsa-miR-628-3p, hsa-miR-423-3p, hsa-miR-142-3p, hsa-miR-106b-5p, hsa-miR-93-5p, hsa-miR-141-3p, hsa-let-7c-5p, hsa-miR-125b-5p,
hsa-miR-133b, hsa-miR-151a-5p, hsa-miR-155-5p, hsa-miR-122-5p, hsa-miR-652-3p, hsa-miR-331-3p, hsa-miR-203a-3p, hsa-miR-25-3p, hsa-miR-32-5p, hsa-miR-193b-3p, hsa-miR-134-5p, hsa-miR-93-3p, hsa-miR-324-3p, hsa-miR-126-3p, hsa-miR-1229-3p, hsa-miR-15a-5p, hsa-miR-105-5p, hsa-miR-148b-3p, hsa-miR-10a-5p, hsa-miR-216a-5p, hsa-miR-29a-3p, hsa-miR-1271-5p, hsa-miR-10a-3p, hsa-miR-100-5p, hsa-miR-744-5p,
hsa-miR-138-5p, hsa-miR-99b-5p, hsa-let-7d-5p, hsa-miR-18a-3p, hsa-miR-9-5p, hsa-miR-130b-3p, hsa-miR-302d-3p, hsa-miR-296-3p, hsa-miR-150-5p, hsa-miR-224-5p, hsa-miR-181c-5p, hsa-miR-769-5p, hsa-miR-217-5p, hsa-miR-210-3p, hsa-miR-449a, hsa-miR-17-5p, hsa-miR-516a-3p, hsa-miR-181d-5p, hsa-miR-194-5p, hsa-miR-30c-5p, hsa-miR-340-5p, hsa-miR-3943, hsa-miR-24-3p, hsa-miR-500a-5p, hsa-miR-103a-3p,
hsa-miR-182-5p, hsa-miR-26b-3p, hsa-miR-1226-3p, hsa-miR-9-3p, hsa-mir-520c, hsa-miR-1260b, hsa-miR-149-5p, hsa-miR-877-3p, hsa-miR-302c-3p, hsa-miR-146b-5p, hsa-miR-940, hsa-miR-205-5p, hsa-miR-451a, hsa-miR-548b-3p, hsa-miR-372-3p, hsa-miR-375-3p, hsa-miR-339-5p, hsa-miR-520b-3p, hsa-miR-199b-5p, hsa-miR-361-5p, hsa-miR-29b-3p, hsa-miR-181b-5p, hsa-miR-128-3p, hsa-miR-520e-3p, hsa-miR-146b-3p,
hsa-miR-200b-3p, hsa-miR-374b-5p, hsa-miR-326, hsa-miR-23b-3p, hsa-let-7g-5p, hsa-miR-126-5p, hsa-miR-19b-3p, hsa-miR-516a-5p, hsa-miR-186-5p, hsa-miR-191-5p, hsa-mir-328, hsa-miR-185-5p, hsa-miR-222-3p, hsa-miR-615-3p, hsa-miR-152-3p, hsa-miR-192-5p, hsa-miR-7-5p, hsa-miR-455-3p, hsa-miR-27b-3p, hsa-miR-520g-3p, hsa-miR-218-5p, hsa-miR-130a-3p, hsa-miR-98-5p, hsa-miR-34a-5p, hsa-miR-3928-3p,
hsa-miR-10b-5p, hsa-let-7e, hsa-miR-520h, hsa-miR-608, hsa-let-7f-5p
